Set: H3K4me1_Breast Myoepithelial Cells
Species: Homo sapiens
Database: Harmonizome dataset Roadmap Epigenomics Histone Modification Site Profiles
Set type: histone modification site profile
Association: gene-histone modification site profile associations by modification of histone near gene in cell or tissue
Measurement: histone DNA-binding by ChIP-seq

Genes (2797):
A2ML1, AAAS, AASDH, ABCA12, ABCA2, ABCB8, ABCC3, ABCC4, ABCD2, ABHD1, ABHD18, ABHD3, ABHD6, ABHD8, ABITRAM, ABLIM3, ABRAXAS1, ABT1, ACAA2, ACACA, ACAD10, ACAD8, ACADL, ACADS, ACAN,
ACAT2, ACBD5, ACD, ACE, ACO1, ACOT7, ACOXL, ACP5, ACRBP, ACSF3, ACSM3, ACTA1, ACTL6B, ACTR6, ADA, ADAM11, ADAM12, ADAM23, ADAMTS12, ADAMTS14, ADAMTS16, ADAMTS19, ADAMTS20, ADAMTS6, ADAMTS7,
ADAMTS8, ADAMTSL1, ADAP2, ADARB2, ADCK2, ADCYAP1, ADCYAP1R1, ADD2, ADGB, ADGRG3, ADIG, ADISSP, ADORA2A-AS1, ADPGK, ADPRM, ADPRS, ADRA1D, ADRA2A, ADRA2C, AFAP1L1, AGA, AGAP3, AGBL4, AGK, AGPAT3,
AGPAT5, AGR2, AGR3, AGTPBP1, AHNAK2, AIMP2, AIRIM, AK7, AK8, AKAIN1, AKAP7, AKNA, AKR7A3, AKR7L, AKT1, AKTIP, ALCAM, ALDH1A3, ALDH1L1, ALDH2, ALDH5A1, ALDH6A1, ALDOA, ALG1, ALG12,
ALG14, ALG2, ALG3, ALG6, ALK, ALKBH3, ALKBH4, ALKBH6, ALOX12, ALOX5, ALX1, ALX4, AMBP, AMER3, AMZ1, AMZ2P1, ANKDD1A, ANKFY1, ANKK1, ANKRD18A, ANKRD18B, ANKRD18DP, ANKRD27, ANKRD29, ANKRD30B,
ANKRD33B, ANKRD34C, ANKRD36BP1, ANKRD36BP2, ANKRD45, ANKRD9, ANKS1B, ANKS3, ANO10, ANO3, ANO4, ANO5, ANXA2R, ANXA4, AP1S2, AP3B2, AP4B1, AP5M1, AP5S1, APAF1, APBA1, APBB2, APCDD1L, APH1B, AQP11,
AQP5, ARAP1, ARB2A, ARFGAP1, ARFIP2, ARHGAP12, ARHGAP22, ARHGAP26, ARHGAP33, ARHGAP4, ARHGAP40, ARHGAP42, ARHGAP6, ARHGDIB, ARHGEF12, ARHGEF25, ARHGEF38, ARHGEF7, ARID5A, ARL2BP, ARL5C, ARL6IP1, ARMC2, ARMH1, ARPC1B,
ARRB2, ARRDC1, ARRDC2, ARSK, ART4, ARV1, AS3MT, ASAH2B, ASCL1, ASCL4, ASH2L, ASIC1, ASIC2, ASMT, ASPHD2, ASPM, ASRGL1, ASTN1, ATAD5, ATG2A, ATG2B, ATG9A, ATIC, ATOH8, ATP13A2,
ATP13A4, ATP13A5, ATP2A3, ATP2C1, ATP2C2, ATP5MK, ATP8A2, ATP9A, ATPSCKMT, AURKB, AVEN, AVPR1B, AVPR2, B3GALNT1, B3GALT1, B3GALT2, B3GALT5-AS1, B3GNT3, B9D2, BAALC-AS2, BACE1, BASP1, BASP1-AS1, BATF3, BCAN,
BCAS3, BCCIP, BCL9, BCL9L, BCO1, BCRP3, BDKRB1, BDKRB2, BEAN1, BEGAIN, BHLHE41, BICDL1, BICRAL, BIK, BIRC5, BLM, BLNK, BLVRB, BMAL2, BMP3, BNC2, BOLA3, BOLA3-DT, BOLL, BORA,
BPHL, BRAP, BRF1, BRIP1, BRIX1, BRSK2, BRWD1-AS1, BSN, BST1, BST2, BTBD10, BTBD17, BTBD19, BTBD6, BTC, BTG4, BTN3A3, BYSL, C11orf71, C12orf42, C12orf56, C12orf71, C14orf39, C15orf40, C16orf82,
C17orf107, C17orf75, C18orf54, C19orf25, C19orf73, C1orf220, C1orf53, C1QTNF12, C1R, C2CD4B, C3, C3orf70, C3orf80, C4orf33, C5orf52, C6orf118, C6orf120, C7orf57, C8orf33, C8orf34, C8orf74, CA2, CA5B, CA8, CABLES2,
CABP7, CACNA1A, CACNA2D1, CACNB2, CACNG6, CACNG8, CALB1, CALCB, CALHM4, CAMK1, CAMK1D, CAMK2N1, CAMK2N2, CAMK4, CAMKMT, CAMP, CAMTA2, CAP2, CAPN10, CAPS2, CAPSL, CARD10, CARD19, CARD9, CARTPT,
CASP10, CASP3, CATIP, CATSPERE, CC2D1B, CCDC102A, CCDC110, CCDC13, CCDC138, CCDC142, CCDC146, CCDC15, CCDC178, CCDC180, CCDC185, CCDC25, CCDC28B, CCDC3, CCDC32, CCDC38, CCDC43, CCDC50, CCDC68, CCKBR, CCN2,
CCN3, CCNA2, CCNB1, CCND1, CCNE1, CCNQ, CCR1, CCS, CCT6A, CCZ1B, CD1D, CD2BP2, CD300A, CD34, CD8A, CD99L2, CDAN1, CDC20, CDC25C, CDC42SE1, CDC7, CDH7, CDHR1, CDK19, CDK5RAP3,
CDKL4, CDKN2A, CDKN2B-AS1, CELF4, CELSR3, CENPA, CENPE, CENPF, CENPH, CENPO, CENPP, CENPQ, CENPU, CEP135, CEP15, CEP152, CEP19, CEP250, CEP295, CEP55, CEP72, CEP78, CEP89, CERCAM, CERS1,
CERS4, CERS5, CETN1, CFAP144, CFAP263, CFAP43, CFAP46, CFAP65, CFAP70, CFAP90, CFAP91, CFDP1, CFI, CFL1, CFLAR-AS1, CH25H, CHADL, CHCHD4, CHCHD5, CHCHD7, CHD3, CHEK1, CHEK2, CHGB, CHI3L1,
CHML, CHN2, CHP2, CHPF, CHRD, CHRDL2, CHRNB4, CHRND, CHST1, CHST15, CHST4, CHST8, CHSY3, CIART, CIB1, CIB2, CIBAR1, CIBAR1-DT, CIBAR2, CILK1, CILP, CIMAP1C, CIMAP3, CIMIP5, CIMIP6,
CIP2A, CISD1, CISD2, CISD3, CIT, CITED1, CKAP2L, CKLF, CKLF-CMTM1, CKS2, CLCNKB, CLDN24, CLDN8, CLEC11A, CLEC16A, CLSPN, CLSTN3, CLVS2, CLYBL, CMKLR1, CMSS1, CMTM2, CNIH3, CNPPD1, CNPY2,
CNRIP1, CNST, CNTN1, CNTN4, CNTN5, CNTN6, CNTNAP2, COA4, COL13A1, COL15A1, COL1A2, COL22A1, COL24A1, COL27A1, COL3A1, COL4A3, COL4A4, COL5A3, COLGALT1, COMMD10, COMP, COPA, COPG1, COPG2, COPS7B,
COQ5, COQ6, CORO2A, COX10, COX15, COX5B, CPEB1, CPED1, CPNE2, CPNE4, CPSF1, CPSF4, CPSF7, CPT1B, CPVL, CPZ, CR1, CRABP1, CRAT, CREB3L1, CREBL2, CREG2, CRELD1, CRIP3, CRIPT,
CRIPTO, CRTAC1, CRYL1, CSDC2, CSF1R, CSMD1, CSPG5, CST9, CTBS, CTF1, CTNND2, CTSH, CTSK, CTTN, CUTC, CUX1, CWC27, CWH43, CXADR, CXCL1, CXCL17, CXCL3, CXCR2, CYBA, CYP26C1,
CYP2J2, CYP2S1, CYP2W1, CYP39A1, DAAM2, DACT3, DAPK1, DAPK2, DAPL1, DBF4B, DBIL5P, DBR1, DBX1, DBX2, DCAKD, DCBLD1, DCLK1, DCLRE1A, DCLRE1B, DCTN2, DCTN3, DCTN5, DCUN1D2, DCXR, DDIT4L,
DDN, DDO, DDX11L2, DDX20, DDX27, DDX28, DDX51, DDX54, DDX60, DDX60L, DEDD2, DEF8, DEFB1, DENND10, DENND10P1, DEPDC1, DEPDC1B, DEPDC7, DEPP1, DESI1, DFFB, DGKG, DGKI, DGKK, DHDH,
DHFR, DHRS4L1, DHX29, DHX35, DHX57, DIP2A, DIPK1B, DIPK1C, DIRAS2, DIS3L, DISC1, DLEU2L, DLG2, DLGAP1, DLL3, DLL4, DLX3, DLX5, DMAC2L, DMBT1, DMC1, DMWD, DNAAF19, DNAAF3, DNAH10,
DNAH11, DNAH12, DNAI2, DNAJC10, DNAJC18, DNAJC21, DNAJC27, DNAJC27-AS1, DNAJC28, DNAJC5B, DNAL1, DNAL4, DNER, DNM3, DNMT3B, DNPH1, DNTTIP1, DOC2A, DOC2B, DOCK2, DOCK9, DOK1, DOLPP1, DONSON, DPH1,
DPH3, DPH5, DPH6, DPM1, DPP3, DPP6, DPP7, DPY19L2, DPY19L2P2, DPY19L2P4, DPY19L3, DPYSL2, DPYSL4, DPYSL5, DR1, DRAXIN, DRC4, DRC5, DRD2, DRG2, DSG1, DTD1, DTWD1, DTX1, DUS2,
DUS4L, DUSP1, DUSP12, DUSP13B, DXO, DYDC1, DYDC2, DYNLL1, DYNLRB2, DYNLT2, DYNLT2B, DYNLT4, DYNLT5, DYRK3, DZANK1, DZIP3, E2F7, EBF2, EBF4, ECEL1P2, ECHDC2, ECM2, ECSIT, EDEM2, EEF1AKMT2,
EEF1DP3, EFCAB11, EFCAB12, EFCAB13, EFCAB6, EFCAB7, EFNB2, EFNB3, EFR3B, EFS, EFTUD2, EGFEM1P, EGFLAM, EGR4, EHBP1, EID1, EIF2B1, EIF2B4, EIF2B5, EIF3I, EIF4A3, EIF4E1B, EIF4E3, EIF4EBP3, ELANE,
ELAVL3, ELMOD1, ELMOD2, ELOVL3, ELP1, EMBP1, EMC9, EMILIN2, EML1, EML5, EMP1, EMX1, EMX2OS, ENHO, ENOX1, ENPP4, ENTPD3, ENTPD7, ENTPD8, ENTR1, EP400P1, EPB41L5, EPDR1, EPHA3, EPHA8,
EPHB2, EPO, EPOP, EPSTI1, ERAL1, ERBB3, ERCC6L2, EREG, ERG28, ERICH3, ERICH5, ERICH6, ERLIN1, ERMARD, ERN1, ESF1, ESM1, ESX1, ETFB, EVC2, EVPLL, EVX2, EXO1, EXO5, EXOC1,
EXOC5, EXOC8, F13A1, F2R, F2RL1, F3, FA2H, FAAP24, FABP6, FABP7, FADS3, FADS6, FAH, FAHD2A, FAHD2B, FAM111B, FAM120A2P, FAM149A, FAM151B, FAM161A, FAM162A, FAM162B, FAM181A-AS1, FAM184A, FAM201A,
FAM216A, FAM227B, FAM229B, FAM3B, FAM43A, FAM47E-STBD1, FAM78B, FAM81A, FAM86C1P, FAM86DP, FANCI, FAP, FARS2, FBF1, FBXL18, FBXO17, FBXO24, FBXO27, FBXO45, FBXO48, FBXO8, FCHO1, FDXACB1, FERRY3, FES,
FEZF2, FGD3, FGF10, FGF12, FGF17, FGF18, FGF19, FGF4, FGF8, FGFBP2, FGGY, FGL2, FHIT, FIBIN, FIGN, FIGNL1, FIS1, FKBP14, FLACC1, FLJ30679, FLJ31662, FLJ45513, FLT1, FLT3, FLT4,
FLYWCH2, FMC1, FMN2, FNDC5, FOS, FOXD1, FOXD2, FOXG1, FOXH1, FOXI3, FOXL2, FOXN2, FRAT1, FREM2, FREM3, FRMD3, FRMD4B, FSAF1, FSHR, FSTL5, FTCDNL1, FTL, FUCA2, FUT8, FUT9,
FXN, FYB2, FZD2, FZD5, GABRA2, GABRA5, GABRB2, GABRE, GABRG1, GABRG3, GAD2, GADD45G, GALNS, GALNT1, GALNT18, GALNT9, GALNTL6, GALR1, GALR2, GANAB, GAREM1, GAS7, GATA6, GATAD2A, GATB,
GATD1, GBP1P1, GBP2, GBX1, GCA, GCC1, GCC2, GDAP1L1, GDE1, GDF1, GDF10, GDF7, GEMIN6, GEN1, GFRA2, GFRA3, GGN, GGT5, GHRH, GHSR, GIN1, GINS3, GJA3, GJA4, GJB2,
GJD2, GLB1L2, GLDC, GLDN, GLMN, GLRA3, GLRA4, GLRX, GLS2, GLYATL2, GMIP, GMNC, GNA14, GNAL, GNG10, GNG3, GNMT, GNPAT, GOLGA1, GON4L, GON7, GPAT3, GPATCH4, GPC6, GPD1,
GPHN, GPN3, GPR107, GPR139, GPR158, GPR26, GPR27, GPR62, GPR63, GPR68, GPR78, GPR83, GPRC5A, GPRC6A, GPX1, GRB14, GREB1L, GREM1, GRIN1, GRIN2A, GRIN3A, GRM3, GRPEL1, GRTP1, GRWD1,
GSC, GSC2, GSE1, GSTM4, GSTO2, GSTP1, GTF2F1, GTF2H3, GTF2IRD1, GTF3C6, GTPBP4, GTSE1, GTSE1-DT, GUCY1A1, GUCY1A2, GUCY1B2, GUCY2EP, GUSB, GUSBP11, GUSBP4, GUSBP5, H2AC16, H2AC8, H2BC10, H2BC6,
H2BC8, H2BC9, H3C3, H3C6, H4C1, HABP2, HACL1, HAND1, HAR1B, HARS2, HAS2, HAUS2, HAUS5, HAUS6, HCG25, HCN2, HDGFL2, HEATR6, HECW1, HELQ, HELT, HELZ2, HEMK1, HEPHL1, HERC5,
HES4, HES5, HGF, HHEX, HHIP, HIBADH, HIRIP3, HIVEP3, HJURP, HLA-L, HLCS, HMGB1, HMGCS2, HMGN4, HMGXB4, HMOX1, HMX3, HNRNPL, HOMER3, HOPX, HOXB8, HOXB9, HOXD1, HOXD9, HPCA,
HPDL, HPSE, HRH2, HRH3, HS3ST2, HS3ST3A1, HS3ST4, HS6ST3, HSCB, HSD11B1L, HSD17B10, HSD17B3, HSDL2, HSPA2, HSPB6, HSPB8, HSPBP1, HSPE1, HSPE1-MOB4, HTATIP2, HTR1E, HTRA4, HYCC2, HYI, IARS1,
IBA57, ICOSLG, IDH3B, IDH3G, IDNK, IDUA, IFI27L2, IFI44L, IFITM1, IFT140, IFT20, IFT22, IFT52, IFT54, IFT57, IFT70B, IFT81, IGF2BP1, IGF2BP2, IGFBP3, IGFBP6, IGFL3, IHO1, IKBIP, IKBKE,
IKZF4, IL10RA, IL12A, IL13RA1, IL17REL, IL20, IL2RA, IL36R, ILDR2, INF2, ING1, ING5, INKA2, INO80E, INPP4B, INPP5B, INPP5J, INTS14, INTU, IQCK, IQCN, IQGAP2, IQGAP3, IRF6, IRF8,
IRGQ, IRX6, ISG20, ISG20L2, ISOC2, ISY1, ISY1-RAB43, ITGB3BP, IZUMO1R, JKAMP, JOSD2, JPH1, JPH3, JRK, KALRN, KBTBD11, KBTBD6, KCNA1, KCNA4, KCNA5, KCNA6, KCNB1, KCNB2, KCND3, KCNE3,
KCNG4, KCNH1, KCNH4, KCNH7, KCNIP4, KCNJ10, KCNJ16, KCNJ3, KCNK12, KCNK13, KCNK3, KCNMB1, KCNN2, KCNQ1DN, KCNQ2, KCNQ5, KCNS3, KCNT2, KCTD19, KCTD7, KDELR3, KDM1B, KDM6B, KHDC1, KHDRBS2,
KIAA0319, KIAA0586, KIAA1217, KIAA1328, KIAA1549, KIAA1958, KIF13B, KIF18B, KIF19, KIF20B, KIF21B, KIF26B, KIFC3, KIRREL2, KLF15, KLF2, KLHDC4, KLHDC7A, KLHL28, KLHL35, KLHL5, KLK5, KLKP1, KLRG2, KNSTRN,
KPNA5, KRABD1, KRAS, KREMEN1, KRI1, KRT10, KRTAP10-6, KRTAP11-1, KRTAP4-12, KRTAP5-10, L2HGDH, L3HYPDH, L3MBTL1, LAD1, LARP6, LAS1L, LCE1C, LCE1E, LCE3A, LCN2, LCTL, LDB2, LENG1, LGALS7B, LGALS8-AS1,
LGI2, LGMN, LGR5, LHFPL3, LHX1, LIG1, LIMD2, LIN7B, LINC00160, LINC00235, LINC00339, LINC00473, LINC00482, LINC00486, LINC00593, LINC00612, LINC00652, LINC01587, LINC02875, LINC02897, LINC03042, LIPT1, LIX1L, LLGL2, LMF2,
LMNTD1, LMO7, LMTK1, LNPK, LOC100129518, LOC100130705, LOC100130950, LOC100131564, LOC100131655, LOC100132146, LOC100134368, LOC100192426, LOC100270746, LOC100288069, LOC100289650, LOC100499484, LOC100505715, LOC100506023, LOC100506178, LOC100506207, LOC100506472, LOC100507250, LOC148709, LOC150776, LOC153684,
LOC154872, LOC155060, LOC283299, LOC283922, LOC284009, LOC284798, LOC284837, LOC285626, LOC286189, LOC286238, LOC339529, LOC339874, LOC344967, LOC389033, LOC389705, LOC389765, LOC391322, LOC392232, LOC440461, LOC440896, LOC554223, LOC642852, LOC643201, LOC643923, LOC644554,
LOC645434, LOC647323, LOC648987, LOC653486, LOC729609, LOC729966, LOC93432, LOXL1, LPAR5, LPCAT4, LPIN3, LPL, LRAT, LRCH4, LRFN2, LRFN5, LRGUK, LRR1, LRRC10B, LRRC20, LRRC23, LRRC25, LRRC27, LRRC28, LRRC34,
LRRC37B, LRRC49, LRRC52, LRRC55, LRRC57, LRRC58, LRRC75B, LRRC8B, LRRCC1, LRRK1, LRRK2, LRRN4, LRWD1, LSAMP, LVRN, LY6E, LY6E-DT, LY6K, LYRM2, LYRM4, LZIC, LZTR1, LZTS3, MACROD1, MAGEB1,
MAGEF1, MAJIN, MAK, MAK16, MAL, MAL2, MALL, MAN1A1, MAN1B1, MAN1C1, MANSC1, MAOB, MAP1LC3B2, MAP2K5, MAP3K13, MAP6, MAP6D1, MAPK12, MARCHF1, MARCHF11, MARCHF4, MARVELD3, MAT1A, MATCAP2, MATN3,
MBLAC2, MC3R, MC4R, MCCC2, MCEE, MCF2L2, MCIDAS, MCM10, MCM3, MCM4, MCMDC2, MCOLN2, MCRIP1, MCTP1, MCTP2, MDGA2, MDK, MED12, MED20, MED23, MED7, MEGF11, MELTF, MEOX2, METAP1D,
METTL17, METTL18, METTL26, METTL2A, METTL2B, MFF, MFSD2A, MFSD6L, MGARP, MGAT3, MGC15885, MGC45800, MGLL, MGP, MIA2, MINDY1, MIR1-1HG, MIR1229, MIR1247, MIR1248, MIR1258, MIR1289-2, MIR135B, MIR143, MIR148A,
MIR152, MIR181D, MIR187, MIR193A, MIR2052, MIR2467, MIR298, MIR3136, MIR3150A, MIR3150B, MIR3153, MIR3160-1, MIR3183, MIR3609, MIR3615, MIR3926-1, MIR3935, MIR3944, MIR4253, MIR4254, MIR4311, MIR4441, MIR4472-1, MIR4479, MIR4482,
MIR4486, MIR4488, MIR4492, MIR4493, MIR4526, MIR4633, MIR4637, MIR4646, MIR4695, MIR4698, MIR4715, MIR4736, MIR4738, MIR4739, MIR4749, MIR4754, MIR4757, MIR4767, MIR4783, MIR4788, MIR4792, MIR4798, MIR548AD, MIR549A, MIR564,
MIR570, MIR575, MIR591, MIR605, MIR759, MIR769, MIR9-1, MIR937, MIR99AHG, MIRLET7F1, MIS18A, MISO1, MITF, MKI67, MKRN2, MKS1, MLF1, MLLT11, MLLT6, MLX, MLXIPL, MMAB, MMP24, MMP25, MND1,
MOCS3, MOGAT1, MORC2, MORC4, MORN2, MOS, MPHOSPH10, MPI, MPP2, MPP4, MPV17L, MPV17L2, MPZL2, MRGPRE, MRPL12, MRPL23, MRPL4, MRPL46, MRPL50, MRPL51, MRPL58, MRPS11, MRPS18C, MRPS2, MRPS35,
MSC, MSRA, MSX2, MSX2P1, MTHFD2L, MTIF2, MTMR7, MTNAP1, MTNR1B, MTREX, MTRF1, MTRNR2L3, MTX1, MTX3, MUC1, MUCL3, MVK, MVP, MX1, MXRA8, MYADM, MYBL1, MYCNOS, MYDGF, MYL5,
MYL6, MYO5B, MYOM2, MYRIP, MZB1, MZT1, MZT2A, N4BP2, N4BP2L1, NAA40, NAA60, NACAD, NADK, NADSYN1, NAGK, NALF1, NAT16, NAT9, NAV3, NBAS, NCAPD2, NCAPG2, NCAPH, NCAPH2, NCBP2,
NCSTN, NDNF, NDST1, NDUFA11, NDUFA7, NDUFAF1, NDUFAF5, NDUFAF8, NDUFB5, NDUFS8, NDUFV1, NDUFV3, NECAB3, NECTIN3, NEFH, NEFL, NEK10, NEK2, NELFB, NELL1, NETO1, NEU2, NEURL3, NEURL4, NEUROG3,
NFE2, NFKBID, NGDN, NGLY1, NHERF1, NHLRC4, NICOL1, NID1, NIF3L1, NIM1K, NIPAL2, NIPAL3, NIPAL4, NIPSNAP1, NIPSNAP2, NIT2, NKAIN2, NKAP, NKIRAS1, NKX2-2, NKX2-3, NKX2-4, NKX2-5, NLRX1, NMBR,
NME1, NME1-NME2, NME5, NMI, NMRAL2P, NMU, NOC4L, NODAL, NOL4, NOL8, NOP9, NOPCHAP1, NOSIP, NOTO, NOVA2, NPAS3, NPFFR1, NPFFR2, NPM2, NPNT, NPPC, NPTX1, NPY1R, NPY2R, NPY5R,
NR1H3, NR1H4, NR2F1, NR4A2, NRCAM, NRG1, NRG3, NRGN, NRTN, NRXN1, NSDHL, NSMAF, NSUN5, NT5C, NT5C3B, NTNG1, NTRK3, NTSR2, NUCB1, NUDCD2, NUDT15, NUDT16, NUDT21, NUDT7, NUDT8,
NUF2, NUMBL, NUP107, NUP210, NUSAP1, NWD1, NWD2, NXPH1, NXPH2, OAS3, OASL, OAZ3, OBP2B, OCSTAMP, ODR4, OFD1, OGFOD1, OIP5, OMA1, ONECUT2, OPRK1, OR10H1, OR13J1, OR4X2, OR5AN1,
OR7E91P, ORC2, ORMDL3, OSBPL1A, OSR2, OTOP1, OTOP3, OTULINL, OTX1, OTX2, OXGR1, OXNAD1, OXSM, P2RX6, P2RX7, P4HA3, PABPC4L, PACC1, PACRGL, PAK1, PAK3, PAK5, PALB2, PALM2AKAP2, PAM,
PAPPA, PAPSS2, PAQR9, PARD6A, PARP3, PARP8, PARPBP, PASK, PAX1, PAXIP1, PBK, PCCA, PCDH12, PCDH17, PCDH19, PCDH8, PCDHB1, PCDHGA11, PCED1A, PCGF6, PCK2, PCMT1, PCNT, PCNX3, PCOTH,
PCSK1, PCSK4, PDCD11, PDCD1LG2, PDE1B, PDE3A, PDE4B, PDE8B, PDGFRB, PDHB, PDIA5, PDPK1, PDSS2, PDYN, PDZK1, PEBP1, PEBP4, PECR, PEMT, PENK, PET100, PEX5L, PF4V1, PFKFB4, PFN4,
PGAM2, PGAM5, PGAP1, PGAP3, PGAP4, PGAP6, PGCKA1, PGLYRP2, PGM2, PGR, PHC1, PHETA1, PHETA2, PHF20L1, PHOX2B, PHTF1, PHTF2, PHYH, PHYHIPL, PI4KA, PIDD1, PIEZO2, PIGB, PIGG, PIGW,
PIGX, PIGY, PIGZ, PIK3CD, PIK3R3, PIP5K1B, PISD, PITHD1, PKHD1L1, PKN1, PKP2, PLA2G5, PLAAT2, PLAAT4, PLAAT5, PLAC9, PLAG1, PLCD4, PLCH1, PLCXD2, PLCXD3, PLD1, PLEK2, PLEKHA3, PLK1,
PLK4, PLP2, PLPP5, PLPPR4, PLPPR5, PLS1, PMS2, PMS2P4, PMVK, PNMA1, PNMA2, PNMA3, PNMA8A, PNPLA3, PNPLA4, PNPLA5, PODNL1, PODXL, POFUT2, POLD3, POLE, POLE4, POLH, POLQ, POLR1E,
POLR3F, POLR3G, POLR3H, POMP, POMT1, POU3F1, POU4F2, PPA1, PPARGC1A, PPDPF, PPFIA2, PPFIA4, PPIA, PPIL3, PPIL6, PPM1H, PPOX, PPP1R16B, PPP1R26, PPP1R42, PPP1R7, PPP2R3B, PRC1, PRDM14, PRELID3A,
PREPL, PRIMPOL, PRKAA2, PRKACB, PRKCH, PRKDC, PRKG1, PRKN, PRKX, PRLHR, PRMT3, PRMT5, PRMT7, PROK2, PROX1, PRR19, PRR5-ARHGAP8, PRRG1, PRSS12, PRSS33, PRSS35, PRTG, PRUNE1, PRXL2A, PRXL2C,
PSCA, PSENEN, PSG1, PSMA3, PSMB3, PSMC2, PSMC3IP, PSMC4, PSMD13, PSMD5, PSMG1, PSMG3, PSPH, PSPN, PSTPIP1, PTCD1, PTCH2, PTCHD4, PTGDR, PTGDS, PTGER1, PTGER2, PTGER3, PTGES, PTGFR,
PTGIS, PTGR2, PTGS1, PTH2R, PTHLH, PTK6, PTPDC1, PTPN22, PTPN5, PTPRJ, PTPRQ, PTPRR, PTPRVP, PTRH2, PUDP, PWWP2B, PXMP2, PXMP4, PXYLP1, PYCARD, QARS, QDPR, QPCT, QPCTL, QRSL1,
QTGAL, RAB11FIP4, RAB3B, RAB3C, RAB5B, RABEPK, RABL2B, RACGAP1, RAD1, RAD17, RAD54L2, RALYL, RAMAC, RAMP1, RANBP3L, RAPGEF5, RASD2, RASGEF1C, RASGRF1, RASGRF2, RASGRP2, RASL10B, RASSF5, RAX, RBBP4,
RBFA, RBL1, RBM20, RBM22, RBM42, RBM7, RBP7, RCHY1, RCN3, RDH13, RDH16, RDM1, REEP2, REEP6, RELT, REM1, RERG, RET, RETREG2, RFC2, RFESD, RFLNA, RFPL2, RFX6, RFXANK,
RGS11, RGS17, RGS2, RGS5, RGS6, RGS7, RGS7BP, RGS9BP, RHBDD2, RHBDL2, RHBDL3, RHEBL1, RHOBTB1, RHPN1, RIGI, RIIAD1, RIMKLA, RIMS3, RIN3, RIPOR2, RIPOR3, RIPPLY2, RITA1, RMC1, RMST,
RNASE13, RNASE7, RNASET2, RND1, RNF122, RNF212, RNF222, RNF25, RNF32, RNF32-DT, RNF44, RNGTT, RNPS1, RNU6ATAC, ROBO2, ROGDI, RPAP1, RPAP2, RPH3AL, RPL15, RPL28, RPL37A, RPL39L, RPL7L1, RPP25,
RPS23, RPS26P11, RPS28, RPS5, RPS6KA2, RPUSD4, RRAGD, RRM2, RRP9, RSAD2, RSPH1, RSPH4A, RTKN2, RTL9, RTN4IP1, RUBCNL, RUNDC3B, RUVBL2, RYR1, RYR2, S100A10, SACK1B, SAMD11, SAMD9, SAMD9L,
SAP30BP, SAR1B, SAXO4, SBSPON, SCAI, SCAND3, SCARA5, SCARF1, SCARNA1, SCARNA10, SCARNA17, SCGB1C1, SCGB3A1, SCLT1, SCLY, SCN5A, SCN9A, SCO1, SCRG1, SCUBE2, SCUBE3, SDE2, SDHAF2, SDHAF4, SDHD,
SDR16C5, SDSL, SEC22B, SEC31B, SEC61B, SELENOP, SEMA5B, SEMA6D, SENP3, SENP3-EIF4A1, SEPTIN7P2, SERHL2, SERP2, SERPINA12, SERPINE2, SETD6, SEZ6L, SEZ6L2, SGCZ, SGO2, SGPP2, SGSM3, SH2D5, SH2D6, SH3BGRL3,
SH3GL2, SHANK3, SHC2, SHF, SHISA2, SHISA3, SHISA5, SHISAL2B, SHQ1, SIDT1, SIL1, SIRAL1, SIRT3, SIRT5, SIRT6, SIVA1, SIX6, SKA1, SKIC3, SLAMF8, SLC12A6, SLC12A8, SLC12A9, SLC15A1, SLC15A2,
SLC15A3, SLC16A13, SLC16A6, SLC16A8, SLC16A9, SLC17A5, SLC18A3, SLC18B1, SLC19A1, SLC1A1, SLC22A2, SLC22A4, SLC25A12, SLC25A15, SLC25A16, SLC25A27, SLC25A29, SLC25A39, SLC25A6, SLC26A2, SLC26A6, SLC26A7, SLC27A2, SLC29A2, SLC2A13,
SLC2A4, SLC2A5, SLC30A2, SLC35B2, SLC35B3, SLC35D3, SLC35F1, SLC35F4, SLC37A2, SLC38A12, SLC38A7, SLC39A8, SLC46A2, SLC46A3, SLC49A4, SLC4A1AP, SLC4A3, SLC4A8, SLC5A1, SLC66A1LP, SLC67A2, SLC6A1, SLC6A11, SLC6A2, SLC6A5,
SLC6A7, SLC7A10, SLC7A2, SLC7A6OS, SLC7A9, SLC8A3, SLC8B1, SLC9A2, SLC9A3, SLC9A8, SLC9A9, SLC9B1, SLC9D1, SLCO2A1, SLCO2B1, SLFN11, SLIT1, SLIT2, SLITRK5, SLITRK6, SMAD9, SMARCC2, SMC2, SMC6, SMG6,
SMIM12, SMIM15, SMIM20, SMIM8, SMPD1, SMPD4, SMYD5, SNAI1, SNAI3, SNAPC4, SNCAIP, SNIP1, SNORA10, SNORA16A, SNORA17A, SNORA17B, SNORA33, SNORA44, SNORA65, SNORA68, SNORA70, SNORA71A, SNORA71E, SNORA72, SNORA80B,
SNORA81, SNORD100, SNORD110, SNORD111B, SNORD15B, SNORD1C, SNORD21, SNORD26, SNORD27, SNORD28, SNORD32A, SNORD33, SNORD34, SNORD35A, SNORD45A, SNORD48, SNORD4A, SNORD56B, SNORD60, SNORD66, SNORD72, SNORD82, SNORD83B, SNORD86, SNORD87,
SNORD88C, SNPH, SNRNP40, SNRNP48, SNRPD2, SNRPE, SNTA1, SNTB2, SNTG2, SNX14, SNX17, SNX24, SNX31, SNX32, SNX8, SOCS1, SORCS3, SORD, SORT1, SOWAHB, SOX1, SOX21, SP140L, SPACA3, SPACA9,
SPAG5, SPAG5-AS1, SPAG7, SPAG8, SPATA24, SPATA2L, SPATA7, SPATS1, SPC25, SPIDR, SPIRE2, SPMIP4, SPOCK3, SPRTN, SPSB1, SPSB4, SPTLC1, SPTSSB, SRBD1, SRCAP, SRCIN1, SRD5A2, SREK1IP1, SRGN, SRMS,
SRP72, SRR, SRRD, SRRM3, SRSF12, SRSF9, SSBP4, SSR4, SSTR2, SSTR3, SSX2IP, ST3GAL6, ST6GALNAC3, ST8SIA1, ST8SIA5, STAG3L4, STARD8, STARD9, STAU2, STBD1, STIL, STK11IP, STK32A, STK32B, STK32C,
STK36, STPG1, STPG2, STRIP2, STUB1, STX10, STX1A, STX4, STX8, STXBP1, STXBP5L, STYXL2, SUCLG2, SUGP2, SULF1, SULT1A2, SUPT7L, SUSD1, SUSD4, SUV39H1, SV2B, SV2C, SVEP1, SVIP, SYBU,
SYCE3, SYCN, SYK, SYN3, SYP, SYPL2, SYT10, SYT15, SYT17, SYT2, SYT3, SYT6, SYT8, SYT9, TAB3, TACR1, TACR2, TACR3, TADA2A, TAF12, TAF2, TAF6L, TAS2R30, TBC1D1, TBC1D8,
TBL2, TBR1, TBX20, TBXA2R, TCEAL2, TCEAL7, TCEANC, TCERG1L, TCF15, TCF23, TCF24, TCHP, TCN2, TCTN2, TDRD5, TDRKH, TEC, TECPR1, TEDC2, TEKT1, TEKTL1, TEP1, TEPSIN, TERT, TET3,
TEX22, TFB1M, TFB2M, TFIP11, TFPI2, TFPT, TGFA, TGIF1, TGM2, THADA, THAP10, THAP6, THAP7, THAP7-AS1, THAP8, THBS4, THNSL1, THOC1, THYN1, TIAM1, TICAM2, TICRR, TIGAR, TIGD2, TIGD3,
TIMCC, TIMM17B, TIMM29, TIMM9, TJP2, TKT, TLCD4-RWDD3, TLL1, TLL2, TM6SF2, TMC4, TMC5, TMC7, TMCC2, TMCO4, TMED1, TMEFF2, TMEM100, TMEM106A, TMEM120B, TMEM121B, TMEM126A, TMEM128, TMEM130, TMEM132C,
TMEM143, TMEM158, TMEM169, TMEM17, TMEM170B, TMEM196, TMEM215, TMEM216, TMEM229B, TMEM234, TMEM272, TMEM37, TMEM38B, TMEM42, TMEM43, TMEM45B, TMEM52B, TMEM53, TMEM54, TMEM67, TMEM72, TMEM97, TMOD3, TMPRSS12, TMPRSS5,
TMSB4X, TMT1B, TNFAIP1, TNFRSF11B, TNFRSF13C, TNFSF12, TNFSF12-TNFSF13, TNFSF13B, TOB1, TOB2P1, TOGARAM1, TOR3A, TOX4, TPGS2, TPMT, TPR, TRADD, TRAF2, TRAIP, TRAK1, TRAPPC12, TRAPPC2, TRAPPC2L, TRAPPC5, TRAPPC6B,
TREH, TREML1, TRERF1, TREX1, TRHDE, TRIM16, TRIM17, TRIM21, TRIM25, TRIM36, TRIM44, TRIM59, TRIM7, TRIP10, TRMT6, TRNAU1AP, TROAP, TRPC4, TRPM3, TRPV3, TSGA10, TSHR, TSLIG3C, TSLP, TSPAN11,
TSPAN12, TSPAN33, TSR1, TTC13, TTC29, TTC36, TTF1, TTF2, TTK, TTLL5, TTLL6, TUBA8, TUBB3, TUBB4A, TUBD1, TUBE1, TUBGCP4, TUBGCP6, TUFM, TUSC1, TUSC2, TWIST2, TXLNB, TXN2, TXNL4B,
TYK2, TYMS, TYRO3, U2AF1L4, UBA6, UBE2C, UBE2D3, UBE2D4, UBL4A, UBL5, UBL7, UBN1, UBR7, UBXN8, UCA1, UCP1, UCP2, UFL1, UGT1A6, ULBP1, ULK4, UNC80, UNCX, UPB1, UPF3A,
UPK2, UPK3A, UPK3B, UPP2, UQCR10, URGCP, UROD, UROS, USE1, USH1G, USP49, UTP18, UVSSA, VAMP1, VAMP4, VAMP7, VAV3, VAX2, VCF1, VCP, VEGFC, VMP1, VPS11, VPS13B, VPS16,
VPS18, VPS26C, VPS37D, VPS50, VRK1, VSTM2L, VWA2, VWA3A, VWDE, WASHC2C, WASHC3, WBP2NL, WDR11, WDR27, WDR31, WDR49, WDR53, WDR5B, WDR62, WFDC3, WFDC5, WFIKKN1, WIF1, WNK2, WNT2,
WSCD1, XAB2, XDH, XKR4, XKR5, XPNPEP1, XPO5, XRCC2, XRCC6, XTBD1, YBX2, YBX3P1, YEATS2, YEATS4, YIF1A, ZBBX, ZBED3, ZBED5, ZBED8L, ZBTB37, ZBTB6, ZBTB8B, ZC3H13, ZC3H18, ZC3HAV1L,
ZCCHC17, ZCCHC9, ZDHHC12, ZFP69, ZFP69B, ZFP82, ZFP90, ZFYVE19, ZFYVE28, ZFYVE9, ZG16B, ZIC1, ZIC2, ZIK1, ZKSCAN2, ZMAT5, ZNF106, ZNF107, ZNF121, ZNF132, ZNF14, ZNF141, ZNF169, ZNF174, ZNF181,
ZNF215, ZNF217, ZNF222, ZNF223, ZNF229, ZNF232, ZNF234, ZNF235, ZNF256, ZNF26, ZNF260, ZNF266, ZNF274, ZNF28, ZNF295-AS1, ZNF300, ZNF318, ZNF324, ZNF331, ZNF334, ZNF343, ZNF345, ZNF365, ZNF37A, ZNF382,
ZNF385B, ZNF396, ZNF41, ZNF426, ZNF442, ZNF446, ZNF454, ZNF461, ZNF470, ZNF473CR, ZNF474, ZNF480, ZNF487, ZNF501, ZNF513, ZNF516, ZNF517, ZNF527, ZNF528, ZNF529, ZNF530, ZNF543, ZNF544, ZNF546, ZNF559,
ZNF559-ZNF177, ZNF568, ZNF570, ZNF576, ZNF577, ZNF580, ZNF585A, ZNF594, ZNF600, ZNF611, ZNF613, ZNF619, ZNF620, ZNF624, ZNF626, ZNF629, ZNF641, ZNF646, ZNF655, ZNF660, ZNF668, ZNF674, ZNF677, ZNF696, ZNF724,
ZNF763, ZNF764, ZNF767P, ZNF775, ZNF778, ZNF790, ZNF793, ZNF804A, ZNF804B, ZNF829, ZNF835, ZNF846, ZNF85, ZNF853, ZNF875, ZPR1, ZRANB2-AS1, ZSCAN16, ZSCAN31, ZSCAN32, ZSWIM2, ZWINT
